actin filament depolymerization (GO:0030042)
Homo sapiens, miEAA, GO Annotations indirect mature

microRNAs (330):
hsa-miR-548aj-5p, hsa-miR-18a-5p, hsa-miR-6738-5p, hsa-miR-5188, hsa-miR-335-5p, hsa-miR-448, hsa-miR-4773, hsa-miR-30c-5p, hsa-miR-589-5p, hsa-miR-8485, hsa-miR-8062, hsa-miR-6129, hsa-miR-454-3p, hsa-miR-17-5p, hsa-miR-548at-5p, hsa-miR-103b, hsa-miR-4510, hsa-miR-877-3p, hsa-miR-34a-5p, hsa-miR-9500, hsa-miR-4699-3p, hsa-miR-6828-3p, hsa-miR-4270, hsa-miR-3916, hsa-miR-6760-5p,
hsa-miR-32-5p, hsa-miR-4710, hsa-miR-6758-5p, hsa-miR-200c-3p, hsa-miR-4698, hsa-miR-4306, hsa-miR-6812-5p, hsa-miR-4736, hsa-miR-6859-5p, hsa-miR-4466, hsa-miR-1912-3p, hsa-miR-6893-5p, hsa-miR-558, hsa-miR-3613-3p, hsa-miR-6785-5p, hsa-miR-6834-5p, hsa-miR-4663, hsa-miR-197-5p, hsa-miR-4450, hsa-miR-155-5p, hsa-miR-5090, hsa-miR-3529-5p, hsa-miR-3692-5p, hsa-miR-20b-5p, hsa-miR-6786-3p,
hsa-miR-561-3p, hsa-miR-6737-5p, hsa-miR-106b-5p, hsa-miR-3928-3p, hsa-miR-324-5p, hsa-miR-4676-3p, hsa-miR-488-3p, hsa-miR-7153-5p, hsa-miR-142-3p, hsa-miR-130a-5p, hsa-miR-767-3p, hsa-miR-193b-3p, hsa-miR-6837-3p, hsa-miR-142-5p, hsa-miR-3976, hsa-miR-577, hsa-miR-519c-3p, hsa-miR-548an, hsa-miR-6808-5p, hsa-miR-1827, hsa-miR-4751, hsa-miR-4644, hsa-miR-6130, hsa-miR-16-5p, hsa-miR-23c,
hsa-miR-146a-5p, hsa-miR-4772-3p, hsa-miR-23b-3p, hsa-miR-4271, hsa-miR-380-3p, hsa-miR-4720-5p, hsa-miR-6862-5p, hsa-miR-4725-3p, hsa-miR-4760-5p, hsa-miR-1301-3p, hsa-miR-4251, hsa-miR-30d-5p, hsa-miR-3132, hsa-miR-379-5p, hsa-miR-18b-5p, hsa-miR-223-5p, hsa-miR-663a, hsa-miR-19a-3p, hsa-miR-30e-5p, hsa-miR-4329, hsa-miR-4693-5p, hsa-miR-5691, hsa-miR-1911-3p, hsa-miR-6887-3p, hsa-miR-4533,
hsa-miR-3151-3p, hsa-miR-6805-5p, hsa-miR-149-3p, hsa-miR-6855-5p, hsa-miR-4476, hsa-miR-4766-5p, hsa-miR-1908-5p, hsa-miR-1470, hsa-miR-603, hsa-miR-8085, hsa-miR-7158-5p, hsa-miR-491-3p, hsa-miR-6780b-5p, hsa-miR-5194, hsa-miR-6809-3p, hsa-miR-30b-5p, hsa-miR-7109-3p, hsa-miR-548k, hsa-miR-4763-3p, hsa-miR-940, hsa-miR-6133, hsa-miR-6880-5p, hsa-miR-1294, hsa-miR-4784, hsa-let-7a-5p,
hsa-miR-2110, hsa-miR-3192-3p, hsa-miR-6515-3p, hsa-miR-1468-3p, hsa-miR-873-5p, hsa-miR-302c-3p, hsa-miR-4756-5p, hsa-miR-5589-3p, hsa-miR-2053, hsa-miR-3128, hsa-miR-206, hsa-miR-520h, hsa-miR-3179, hsa-miR-3666, hsa-miR-4762-3p, hsa-miR-3941, hsa-miR-5000-3p, hsa-miR-5694, hsa-miR-596, hsa-miR-584-3p, hsa-miR-8077, hsa-miR-548aw, hsa-miR-297, hsa-miR-5580-3p, hsa-miR-6867-5p,
hsa-miR-675-5p, hsa-miR-520f-3p, hsa-miR-107, hsa-miR-4753-3p, hsa-miR-6857-5p, hsa-miR-4740-5p, hsa-miR-5681a, hsa-miR-3121-3p, hsa-miR-539-5p, hsa-miR-19b-3p, hsa-miR-190a-3p, hsa-miR-4668-5p, hsa-miR-548az-3p, hsa-miR-4799-3p, hsa-miR-106a-5p, hsa-miR-1914-3p, hsa-miR-7854-3p, hsa-miR-486-3p, hsa-miR-1252-3p, hsa-miR-4633-5p, hsa-miR-1303, hsa-miR-130b-3p, hsa-miR-2054, hsa-miR-362-3p, hsa-miR-6857-3p,
hsa-miR-522-3p, hsa-miR-224-3p, hsa-miR-215-5p, hsa-miR-484, hsa-miR-548n, hsa-miR-556-3p, hsa-miR-1226-3p, hsa-miR-6876-5p, hsa-miR-6731-5p, hsa-miR-3977, hsa-miR-103a-3p, hsa-miR-126-3p, hsa-miR-342-5p, hsa-miR-3202, hsa-miR-744-5p, hsa-miR-7162-3p, hsa-miR-6849-5p, hsa-miR-3125, hsa-miR-567, hsa-miR-4730, hsa-miR-5572, hsa-miR-363-3p, hsa-miR-892c-3p, hsa-miR-5739, hsa-miR-92a-2-5p,
hsa-miR-3150b-3p, hsa-miR-214-3p, hsa-miR-3170, hsa-miR-519a-3p, hsa-miR-6883-5p, hsa-miR-4253, hsa-miR-377-3p, hsa-miR-25-3p, hsa-miR-3194-3p, hsa-miR-8080, hsa-miR-5196-5p, hsa-miR-8061, hsa-miR-452-5p, hsa-miR-1304-5p, hsa-miR-3614-5p, hsa-miR-4724-3p, hsa-miR-1226-5p, hsa-miR-3681-5p, hsa-miR-1277-5p, hsa-miR-6883-3p, hsa-miR-511-3p, hsa-miR-373-3p, hsa-miR-92b-3p, hsa-miR-149-5p, hsa-miR-302f,
hsa-miR-4728-3p, hsa-miR-6881-5p, hsa-miR-6728-3p, hsa-miR-301a-3p, hsa-miR-125a-3p, hsa-miR-20a-5p, hsa-miR-520g-3p, hsa-miR-6502-3p, hsa-miR-3606-3p, hsa-miR-92a-3p, hsa-miR-4325, hsa-miR-4293, hsa-miR-1207-5p, hsa-miR-4280, hsa-miR-8054, hsa-miR-4735-3p, hsa-miR-6134, hsa-miR-6856-5p, hsa-miR-216b-3p, hsa-miR-519d-3p, hsa-miR-655-5p, hsa-miR-548av-5p, hsa-miR-1295b-5p, hsa-miR-192-5p, hsa-miR-6073,
hsa-miR-548g-5p, hsa-miR-1321, hsa-miR-6868-5p, hsa-miR-5011-5p, hsa-miR-6754-3p, hsa-miR-6730-5p, hsa-miR-513c-3p, hsa-miR-3123, hsa-miR-383-5p, hsa-miR-6124, hsa-miR-146b-5p, hsa-miR-6875-5p, hsa-miR-513a-3p, hsa-miR-4441, hsa-miR-7150, hsa-miR-7160-5p, hsa-miR-25-5p, hsa-miR-218-5p, hsa-miR-548x-5p, hsa-miR-6783-5p, hsa-miR-6734-5p, hsa-miR-3925-5p, hsa-miR-7852-3p, hsa-miR-6754-5p, hsa-miR-93-5p,
hsa-miR-3074-3p, hsa-miR-223-3p, hsa-miR-4722-5p, hsa-miR-185-5p, hsa-miR-4739, hsa-miR-130a-3p, hsa-miR-377-5p, hsa-miR-3162-3p, hsa-miR-32-3p, hsa-miR-4728-5p, hsa-miR-5571-5p, hsa-miR-4295, hsa-miR-526b-3p, hsa-miR-3178, hsa-miR-6753-5p, hsa-miR-615-3p, hsa-miR-6775-5p, hsa-miR-4755-5p, hsa-miR-301b-3p, hsa-miR-3914, hsa-miR-3714, hsa-miR-1-3p, hsa-miR-4747-5p, hsa-miR-4436a, hsa-miR-4446-5p,
hsa-miR-3126-5p, hsa-miR-6819-5p, hsa-miR-1236-3p, hsa-miR-6086, hsa-miR-375-3p, hsa-miR-6805-3p, hsa-miR-942-3p, hsa-miR-124-3p, hsa-miR-5006-3p, hsa-miR-367-3p, hsa-miR-5580-5p, hsa-miR-6127, hsa-miR-6716-5p, hsa-miR-23a-3p, hsa-miR-30a-5p, hsa-miR-6850-5p, hsa-miR-5588-5p, hsa-miR-491-5p, hsa-miR-5680, hsa-miR-519b-3p, hsa-miR-4664-5p, hsa-miR-5590-3p, hsa-miR-4717-3p, hsa-miR-7849-3p, hsa-miR-329-3p,
hsa-miR-4324, hsa-miR-548f-5p, hsa-miR-6787-5p, hsa-miR-1909-5p, hsa-miR-412-3p
